# bipolar affective disorder

Organism: Homo sapiens
Source: Harmonizome dataset GAD Gene-Disease Associations
Set type: disease
Association: gene-disease associations curated from genetic association studies
Measurement: genetic association by data aggregation from genome-wide association and other genetic association studies

Genes (11):
- ACE (angiotensin I converting enzyme)
- AGT (angiotensinogen)
- DAO (D-amino acid oxidase)
- HTR2C (5-hydroxytryptamine receptor 2C)
- HTR3A (5-hydroxytryptamine receptor 3A)
- MAOA (monoamine oxidase A)
- NR1D1 (nuclear receptor subfamily 1 group D member 1)
- SLC6A4 (solute carrier family 6 member 4)
- SSTR5 (somatostatin receptor 5)
- VAMP7 (vesicle associated membrane protein 7)
- WHRN (whirlin)
